Organism: Macaca mulatta
Source: Gene Ontology annotations
Aspect: biological process
Evidence codes: IBA biological aspect of ancestor; IEA electronic annotation

Genes annotated directly (2):
- ELN (elastin): involved in, IBA
- EPAS1 (endothelial PAS domain protein 1): involved in, IBA

Genes annotated directly: involved in, IEA (10):
ACVRL1, BMPR2, CCR2, DLL4, EDNRA, NOL3, NPPC, NPR2, RBPJ, RSPO3

GO term: blood vessel remodeling
The reorganization or renovation of existing blood vessels.
Identifier: GO:0001974
Synonyms: blood vessel remodelling
Parent terms: is a tissue remodeling
